GO term: protein disulfide isomerase activity
Species: Caenorhabditis elegans
Database: Gene Ontology annotations
Description: Catalysis of the rearrangement of both intrachain and interchain disulfide bonds in proteins.
Identifier: GO:0003756
Synonyms: disulphide bond formation; protein disulfide-isomerase; protein disulphide isomerase activity; protein thiol-disulfide exchange; protein thiol-disulphide exchange
Parent terms: is a intramolecular oxidoreductase activity, transposing S-S bonds; is a catalytic activity, acting on a protein
Aspect: molecular function
Evidence codes: EXP inferred from experiment; IBA biological aspect of ancestor; IDA direct assay; IEA electronic annotation; ISS sequence or structural similarity

Genes annotated directly (8):
- C14B9.2 (putative protein disulfide-isomerase A4): enables, IEA; IBA; ISS PMID:22899914
- crld-1 (Protein disulfide isomerase crld-1): enables, EXP PMID:30407909; IEA
- dpy-11 (Thioredoxin-related transmembrane protein 1): enables, IEA
- pdi-1 (Protein disulfide-isomerase 1): enables, IDA PMID:12424233; IDA PMID:17711389; IDA PMID:8760355; IEA; 1 more
- pdi-2 (Protein disulfide-isomerase 2): enables, IDA PMID:12424233; IDA PMID:17711389; IDA (has input phy-4) PMID:18276589; IDA PMID:8760355; 2 more
- pdi-3 (Protein disulfide-isomerase): enables, IDA PMID:12424233; IDA PMID:17711389; IEA; IBA
- pdi-6 (Protein disulfide-isomerase A6 homolog): enables, IEA; ISS; ISS PMID:27386166
- Y49E10.4 (protein disulfide-isomerase): enables, IEA

Genes annotated directly: enables, IBA (4):
- erp-44.2 (Endoplasmic reticulum resident protein 44.2)
- M04D5.1 (Thioredoxin domain-containing protein)
- erp-44.3 (Thioredoxin domain-containing protein)
- erp-44.1 (Thioredoxin domain-containing protein)
